Organism: Homo sapiens
Source: Harmonizome dataset PFOCR Pathway Figure Associations 2024
Set type: pathway
Association: protein-pathway associations extracted from figures in published literature
Measurement: association by literature curation

Genes (8):
- STAT2 (signal transducer and activator of transcription 2)
- TYK2 (tyrosine kinase 2)
- JAK1 (Janus kinase 1)
- INS (insulin)
- STAT1 (signal transducer and activator of transcription 1)
- FEV (FEV transcription factor, ETS family member)
- SOCS3 (suppressor of cytokine signaling 3)
- IRF9 (interferon regulatory factor 9)

Gene set: PMC2920345__F3
Viral tricks to grid-lock the type I interferon system (Pathway Figure Optical Character Recognition, )
Study: PMC2920345
Link: https://pfocr.wikipathways.org/figures/PMC2920345__F3.html
